Organism: Homo sapiens
Source: Human Phenotype Ontology gene annotations

Genes with this phenotype in their diseases (1):
- PEPD (peptidase D): prolidase deficiency (OMIM:170100)

Phenotype: Diffuse telangiectasia
Telangiectases (small dilated blood vessels) with a diffuse localization.
Identifier: HP:0007489
Synonyms: Diffuse telangiectases; Telangiectases, random body distribution
Parent terms: is a Telangiectasia
